Organism: Mus musculus
Source: miEAA, miRTarBase mature

microRNAs (8):
- mmu-miR-343
- mmu-miR-3097-3p
- mmu-miR-509-5p
- mmu-miR-717
- mmu-miR-204-5p
- mmu-miR-674-5p
- mmu-miR-3473d
- mmu-miR-211-5p

microRNA set: Exosc2
